Organism: Mus musculus
Source: MSigDB 2026.2.Mm, Mammalian Phenotype Ontology

Members (44):
Alk, Anxa1, Ascl1, Cga, Chd7, Chgb, Crh, Cyp11a1, Dmd, Drd2, Egln3, Egr1, Erbb3, Fbn1, Gh, Ghrhr, Gsx1, Hes1, Insm1, Kl, Lep, Lhx3, Neurod1, Nr3c1, Olfm1,
Pax8, Pitx2, Pou1f1, Prop1, Ret, Sh2d3c, Sim1, Six6, Slc23a2, Slc6a3, Smpd3, Sox2, Stx1b, Trp73, Vamp2, Vegfa, Vgf, Wdr11, Wnt4

Set: MP_ABNORMAL_NEUROENDOCRINE_CELL_MORPHOLOGY
any structural anomaly of a neuron that has the specialized function to produce and secrete hormones, contains neruosecretory granules, and that constitutes, in whole or in part, an endocrine organ or system
Exact source: MP:0010913
